regulation of trichome morphogenesis
Arabidopsis thaliana, Gene Ontology annotations

Any process that modulates the frequency, rate or extent of trichome morphogenesis.

Identifier: GO:2000039
Synonyms: regulation of trichome cell morphogenesis during differentiation
Parent terms: is a regulation of cell morphogenesis; is a regulation of cell differentiation; is a regulation of leaf development
Regulates: regulates trichome morphogenesis
Aspect: biological process
Evidence codes: IGI genetic interaction; IMP mutant phenotype

Genes annotated directly (5):
- NTL8 (NTM1-like 8): acts upstream of or within, IGI with TCL1, TRY PMID:28649093; IMP PMID:28649093
- AT1G62310 (transcription factor jumonji (jmjC) domain-containing protein): acts upstream of or within, IMP PMID:32445267
- TCL1 (Homeodomain-like superfamily protein): acts upstream of or within, IMP PMID:17933793
- MYB0 (myb domain protein 0): acts upstream of or within, IMP PMID:21551388
- AN (NAD(P)-binding Rossmann-fold superfamily protein): involved in, IMP PMID:19843316
